# extracellular region (part 2 of 6)

Organism: Homo sapiens
Source: Gene Ontology annotations
Aspect: cellular component
Further genes annotated only to more specific terms: 1539
Evidence codes: EXP inferred from experiment; HDA high-throughput direct assay; IBA biological aspect of ancestor; IC inferred by curator; IDA direct assay; IEA electronic annotation; IGI genetic interaction; IMP mutant phenotype; IPI physical interaction; ISS sequence or structural similarity; NAS non-traceable author statement; TAS traceable author statement

The space external to the outermost structure of a cell. For cells without external protective or external encapsulating structures this refers to space outside of the plasma membrane. This term covers the host cell environment outside an intracellular parasite.

Genes annotated directly, continued:
- CORT: is active in, IBA | located in, NAS PMID:9125122; TAS; IEA; ISS
- CP: located in, NAS PMID:14718574; IDA PMID:16150804; HDA (part of colostrum) PMID:16502470; IDA PMID:19996109; 4 more
- CPA1 (carboxypeptidase A1): is active in, IBA | located in, IDA PMID:2920728; ISS; IEA
- CPA2: is active in, IBA | located in, IDA PMID:2920728; ISS; IEA
- CPA3: is active in, IBA; IEA | located in, HDA (part of saphenous vein) PMID:27068509; TAS
- CPA4: is active in, IBA | located in, IDA PMID:20385563; IEA
- CPB2: is active in, IBA | located in, TAS PMID:10651877; TAS PMID:1939207; TAS; IEA
- CPN1: is active in, IBA | located in, TAS PMID:2912725; TAS; IEA
- CPN2: located in, NAS PMID:2378615; TAS; IEA
- CPNE9 (copine family member 9): located in, HDA (part of secretion of lacrimal gland) PMID:23580065
- CPQ: is active in, IBA | located in, IDA PMID:10206990; HDA (part of ascending aorta) PMID:20551380; IEA
- CPZ: is active in, IBA | located in, IDA PMID:33217972; IEA
- CREG1: is active in, IBA | located in, IDA (part of sputum) PMID:25645918; TAS; IEA
- CRH: is active in, IDA PMID:18559919; IDA PMID:2839838; IBA; IEA | located in, TAS; IEA; ISS
- CRHBP: is active in, IDA PMID:1846945; IBA | located in, IDA PMID:1846945; IDA PMID:18559919; TAS; IEA
- CRIPTO: is active in, IBA | located in, IDA PMID:17720976; EXP PMID:27881714; IEA
- CRISP1: is active in, IBA | located in, TAS PMID:8543280; IEA
- CRISP2: is active in, IBA | located in, TAS PMID:8665901; IEA
- CRISP3: is active in, IBA | located in, IDA PMID:12009203; IDA PMID:12223513; IDA PMID:12433721; HDA (part of colostrum) PMID:16502470; 3 more
- CRLF1: is active in, IDA (part of CRLF-CLCF1 complex) PMID:10966616; IDA (part of CRLF-CLCF1 complex) PMID:11294841 | located in, IDA PMID:9686600; TAS PMID:9686600; TAS; IEA
- CRP: is active in, IBA | located in, NAS PMID:14718574; IDA (part of blood serum) PMID:21323571; IDA (part of blood serum) PMID:23544079; IEA
- CRTAP: located in, IDA PMID:19846465
- CRY2: located in, IDA PMID:9753616
- CRYAB: located in, EXP PMID:32272059; IEA
- CSF1: is active in, IBA | located in, IDA PMID:2460758; TAS; IEA
- CSF2: is active in, IBA | located in, EXP PMID:1737041; IDA PMID:3925454; TAS; IEA
- CSF3 (colony stimulating factor 3): is active in, IBA | located in, TAS PMID:2420009; TAS; IEA
- CSN1S1: is active in, IBA | located in, HDA (part of colostrum) PMID:16502470; TAS; IEA
- CSN2: is active in, IBA | located in, IDA PMID:12788072; HDA (part of colostrum) PMID:16502470; IDA (part of milk) PMID:7979373; TAS; 1 more
- CSN3: is active in, IBA | located in, HDA (part of colostrum) PMID:16502470; IDA (part of milk) PMID:7979373; TAS; IEA
- CSPG5: located in, EXP PMID:25326458; EXP PMID:37453717; TAS; IEA
- CST1: is active in, IBA | located in, HDA (part of secretion of lacrimal gland) PMID:22664934; HDA (part of secretion of lacrimal gland) PMID:23580065; IDA (part of saliva) PMID:24248522; IEA
- CST2 (cystatin SA): is active in, IBA | located in, HDA (part of secretion of lacrimal gland) PMID:22664934; HDA (part of secretion of lacrimal gland) PMID:23580065; IDA (part of saliva) PMID:24248522; IEA
- CST3: is active in, IBA | located in, HDA (part of colostrum) PMID:16502470; IMP PMID:18026102; IDA PMID:18613859; IDA PMID:28904096; 3 more
- CST4: is active in, IBA | located in, HDA (part of secretion of lacrimal gland) PMID:22664934; HDA (part of secretion of lacrimal gland) PMID:23580065; IDA (part of saliva) PMID:24248522; IDA (part of urine; part of saliva; part of secretion of lacrimal gland; part of seminal fluid) PMID:3488317; 1 more
- CST5: is active in, IBA | located in, IDA PMID:8083219; IEA
- CST7: is active in, IBA | located in, IDA PMID:12423348; IDA PMID:15212960; IEA
- CST9 (cystatin 9): is active in, IBA | located in, EXP PMID:12535658; IEA
- CST9LP1: is active in, IBA | located in, IDA PMID:21805676; IEA
- CSTA: located in, IDA (part of urine) PMID:3488317
- CSTB: located in, HDA (part of secretion of lacrimal gland) PMID:23580065; IDA (part of urine) PMID:3488317; TAS
- CTBS: located in, HDA (part of colostrum) PMID:16502470
- CTF1: is active in, IC PMID:9030543; IBA | located in, TAS PMID:7862649; TAS; IEA
- CTHRC1: located in, IDA PMID:18467647; IDA PMID:23056600; HDA (part of saphenous vein) PMID:27068509
- CTRL: located in, IDA PMID:9065485
- CTSB: is active in, IBA | located in, IDA (part of skin epidermis) PMID:22952693; TAS; IEA; ISS (part of heart left ventricle) PMID:22261194
- CTSC: is active in, IBA | located in, HDA (part of colostrum) PMID:16502470; TAS
- CTSD: is active in, IBA | located in, NAS PMID:14718574; HDA (part of colostrum) PMID:16502470; HDA (part of ascending aorta) PMID:20551380; HDA (part of saphenous vein) PMID:27068509; 3 more
- CTSG: is active in, IDA (part of neutrophil) PMID:3390156; IBA | located in, HDA (part of ascending aorta) PMID:20551380; HDA (part of saphenous vein) PMID:27068509; IDA PMID:29077095; IDA PMID:32144329; 3 more
- CTSH: is active in, IBA | located in, HDA (part of colostrum) PMID:16502470; IDA (part of respiratory system fluid/secretion) PMID:18216060; IDA PMID:21217776; IDA PMID:9050938; 2 more
- CTSK: is active in, IBA | located in, IDA PMID:11082042; IDA (part of skin epidermis; part of keratinocyte) PMID:22952693; TAS; IEA
- CTSL: is active in, IBA | located in, NAS PMID:14718574; IDA (part of skin epidermis) PMID:22952693; TAS; ISS; 1 more
- CTSS: is active in, IBA | located in, NAS PMID:14718574; HDA (part of colostrum) PMID:16502470; IDA (part of keratinocyte) PMID:22952693; IDA PMID:9524075; 2 more
- CTSZ: is active in, IBA | located in, IDA (produced by macrophage) PMID:19433310; HDA (part of ascending aorta) PMID:20551380; TAS; IEA
- CX3CL1: is active in, IBA | located in, IDA PMID:10415068; IMP (adjacent to cerebral cortex neuron; existence overlaps chemoattractant activity; existence overlaps cellular response to stress; adjacent to endothelial cell of umbilical vein) PMID:10899174; IDA PMID:12714508; EXP PMID:9024663; 3 more
- CXADR: located in, EXP PMID:14978041; IDA PMID:14978041; IEA
- CXCL1: located in, TAS PMID:10881932; TAS; IEA
- CXCL10: is active in, IBA | located in, IDA PMID:20041150; EXP PMID:21183794; TAS; IEA
- CXCL12: is active in, IDA PMID:8752281 | located in, EXP PMID:14525775; TAS; IEA
- CXCL13 (C-X-C motif chemokine ligand 13): is active in, IBA | located in, IDA PMID:17562761; IDA PMID:17652619; TAS; IEA
- CXCL16: is active in, IBA | located in, IDA PMID:18373975; TAS; IEA
- CXCL17: is active in, IDA PMID:25411203; IBA | located in, IMP PMID:23115081; IEA
- CXCL2: located in, TAS PMID:9873037; TAS; IEA
- CXCL3: located in, IDA PMID:10095777; TAS; IEA
- CXCL8: is active in, IDA PMID:9568323; IBA | located in, TAS PMID:10823949; TAS; IEA
- CXCL9: is active in, IBA | located in, TAS PMID:8476424; TAS; IEA
- CYP4A22: located in, IDA PMID:16806293
- CYTL1 (cytokine like 1): located in, TAS PMID:10857752; IEA
- DAG1: located in, HDA (part of colostrum) PMID:16502470; IDA PMID:18201566; HDA (part of saphenous vein) PMID:27068509; TAS; 1 more
- DAND5: is active in, IBA | located in, NAS PMID:15466485; IEA
- DAO: located in, EXP PMID:27670111; IEA
- DBH: is active in, IBA | located in, NAS PMID:14718574; IDA PMID:7961964; EXP PMID:8546710; IEA
- DCD: is active in, IBA | located in, EXP PMID:11694882; IDA PMID:11694882; IDA (part of sweat) PMID:14978112; EXP PMID:15340161; 7 more
- DCN: is active in, IBA | located in, HDA (part of ascending aorta) PMID:20551380; EXP PMID:25326458; HDA (part of saphenous vein) PMID:27068509; EXP PMID:36213313; 3 more
- DDB1: located in, HDA (part of secretion of lacrimal gland) PMID:22664934
- DDR1: located in, HDA (part of colostrum) PMID:16502470; IEA
- DDT: is active in, IBA | located in, IDA (part of blood plasma) PMID:21817065
- DEFA1 (defensin alpha 1): colocalizes with, HDA (part of ascending aorta) PMID:20551380 | is active in, IBA | located in, IDA (part of colonic mucosa) PMID:12860195; HDA (part of colostrum) PMID:16502470; IDA (part of dendritic cell cytokine production) PMID:21861873; HDA (part of atrium auricular region; part of myocardium of atrium) PMID:27559042; 2 more
- DEFA3: is active in, IBA | located in, IDA (part of colonic mucosa) PMID:12860195; HDA (part of colostrum) PMID:16502470; IDA (part of dendritic cell cytokine production) PMID:21861873; EXP PMID:29282039; 2 more
- DEFA5: is active in, IBA | located in, EXP PMID:12021776; IDA PMID:9588893; TAS; IEA
- DEFA6: is active in, IBA | located in, EXP PMID:27076903; TAS; IEA
- DEFB1: is active in, IBA | located in, IDA (part of colonic mucosa) PMID:12860195; IDA PMID:21115716; EXP PMID:7628632; IDA (part of blood plasma) PMID:7628632; 2 more
- DEFB103A: is active in, IBA | located in, IDA PMID:21115716; TAS; IEA
- DEFB109D: located in, IEA; ISS
- DEFB118: located in, EXP PMID:12600824; IEA
- DEFB131A: is active in, IBA | located in, IDA (part of epithelial cell of prostate) PMID:26649771; IEA
- DEFB132: located in, IDA (part of seminal fluid; part of epididymis) PMID:18343807; IEA
- DEFB4A: is active in, IBA | located in, EXP PMID:10837369; IDA PMID:21115716; IDA PMID:9727055; TAS; 1 more
- DHH: is active in, ISS; IBA | located in, EXP PMID:33063110; IEA
- DHRSX: is active in, IBA | located in, IDA PMID:25076851; IEA
- DIPK2A: is active in, IBA | located in, IDA PMID:23784961; IEA
- DKK1: is active in, IBA | located in, IDA PMID:11448771; IDA PMID:11742004; TAS; IEA
- DKK2 (dickkopf Wnt signaling pathway inhibitor 2): is active in, IBA | located in, TAS PMID:10570958; IDA PMID:11742004; TAS; IEA
- DKK3: is active in, IBA | located in, TAS PMID:10570958; IEA
- DKKL1: located in, TAS PMID:10570958; ISS; IEA
- DLG3: located in, HDA (part of secretion of lacrimal gland) PMID:22664934
- DLK1: located in, IDA PMID:25093684; IDA PMID:7925474
- DLL1: located in, NAS PMID:11823422
- DMBT1: located in, IDA (part of saliva) PMID:11007786; TAS PMID:14732920; IDA (part of saliva) PMID:19189310; HDA (part of secretion of lacrimal gland) PMID:22664934; 2 more
- DMXL2: located in, HDA (part of secretion of lacrimal gland) PMID:22664934
- DNAJC9: located in, IDA (existence overlaps response to heat) PMID:17182002
- DNASE1: located in, EXP PMID:2277032; TAS PMID:2349940; IEA
- DNASE1L3: located in, EXP PMID:9714828; IEA
- DPEP1: located in, ISS
- DPP4: located in, EXP PMID:10951221; EXP PMID:16254193; TAS; IEA
- DPT: located in, HDA (part of ascending aorta) PMID:20551380
- DSCAML1 (DS cell adhesion molecule like 1): located in, HDA (part of secretion of lacrimal gland) PMID:22664934
- DSG2: located in, IDA PMID:34742300; IEA
- DYNC2I1: located in, HDA (part of secretion of lacrimal gland) PMID:22664934
- EBI3: located in, IPI PMID:35579417; TAS PMID:8551575; EXP PMID:9342359; TAS; 1 more
- ECRG4: is active in, IBA | located in, IDA (produced by pancreatic endocrine cell) PMID:17284679; EXP PMID:21349154; IDA (produced by choroid plexus epithelial cell) PMID:21349154; IEA
- EDA: is active in, IBA | located in, EXP PMID:11309369; EXP PMID:34582123; IEA
- EDDM3A: located in, TAS PMID:7514008; IEA
- EDN1 (endothelin 1): is active in, IBA | located in, IDA PMID:10770212; IDA PMID:15691296; IDA PMID:16820593; TAS; 1 more
- EDN2: is active in, IBA | located in, IDA PMID:15691296; TAS; IEA
- EDN3: is active in, IBA | located in, IDA PMID:15691296; TAS; IEA
- EEF1A1: located in, HDA (part of secretion of lacrimal gland) PMID:23580065; TAS
- EEF1A1P5: located in, HDA (part of secretion of lacrimal gland) PMID:23580065
- EFEMP1: located in, HDA (part of colostrum) PMID:16502470; IDA PMID:20005202; HDA (part of ascending aorta) PMID:20551380; HDA (part of saphenous vein) PMID:27068509; 1 more
- EFNA1: located in, EXP PMID:18794797; IEA
- EGF: is active in, IDA PMID:11336639 | located in, IDA PMID:11336639; HDA (part of colostrum) PMID:16502470; TAS; IEA
- EGFL6 (EGF like domain multiple 6): located in, TAS PMID:10610727; IEA
- EGFR: located in, NAS PMID:9103388; IEA
- EIF2A (eukaryotic translation initiation factor 2A): located in, HDA (part of secretion of lacrimal gland) PMID:22664934
- ELANE: is active in, IBA | located in, NAS PMID:12114510; IDA PMID:20421939; IDA (part of sputum) PMID:25645918; TAS; 1 more
- ELFN2: located in, HDA (part of secretion of lacrimal gland) PMID:22664934
- ELOA: located in, HDA (part of secretion of lacrimal gland) PMID:22664934
- EMC10: located in, EXP PMID:19570817; EXP PMID:20680400; EXP PMID:28931551; IDA PMID:28931551; 1 more
- EMILIN1: located in, IMP PMID:26462740; TAS
- EMILIN2: located in, IDA PMID:11278945
- ENDOU: located in, TAS PMID:1710108; TAS PMID:2350438; IEA
- ENG: is active in, IBA | located in, IDA PMID:19004009
- ENHO: is active in, IDA PMID:39991732 | located in, IEA
- ENO1 (enolase 1): located in, HDA (part of colostrum) PMID:16502470; HDA (part of secretion of lacrimal gland) PMID:22664934; HDA (part of secretion of lacrimal gland) PMID:23580065
- ENO2: located in, HDA (part of secretion of lacrimal gland) PMID:22664934
- ENO3 (enolase 3): located in, HDA (part of secretion of lacrimal gland) PMID:22664934
- ENPP1: is active in, IBA | located in, IDA PMID:11159191; ISS; IEA
- ENPP2: is active in, IBA | located in, EXP PMID:12176993; IDA (part of cerebrospinal fluid; part of blood serum; part of seminal fluid) PMID:15280042; EXP PMID:15769751; EXP PMID:1733949; 4 more
- ENPP3: located in, EXP PMID:15072822; IEA
- ENPP6 (ectonucleotide pyrophosphatase/phosphodiesterase 6): located in, IDA PMID:15788404
- ENTPD5: located in, EXP PMID:10400613; IDA PMID:15698960; TAS; IEA
- ENTPD6: located in, EXP PMID:10948193; IDA PMID:11041856; TAS; IEA
- EPDR1: located in, IDA PMID:30729188; IEA
- EPGN: is active in, IBA; IEA | located in, TAS; IEA
- EPHA3: located in, EXP PMID:21135139; IEA
- EPHB2: located in, IDA PMID:34742300; TAS; IEA
- EPO: is active in, IDA PMID:32989016; IBA | located in, IDA PMID:14569084; TAS; IEA
- EPOR: located in, EXP PMID:11722595; IEA
- EPPIN: is active in, IBA | located in, IDA (part of seminal fluid) PMID:17567961; IEA
- ERAP1: located in, IDA PMID:11056387; HDA (part of colostrum) PMID:16502470
- ERBB3: located in, IDA PMID:11389077; IEA
- EREG (epiregulin): is active in, IDA PMID:28783046; IDA PMID:9556621; IBA | located in, IDA PMID:14581411; IDA PMID:9337852; TAS; IEA
- ERO1A: located in, IDA PMID:29858230; IEA
- ERVH48-1: located in, IDA PMID:23492904; IEA
- ERVMER34-1: located in, EXP PMID:28739914; IEA
- ESF1: located in, HDA (part of secretion of lacrimal gland) PMID:23580065
- EVA1C: colocalizes with, IDA PMID:19470522; IBA
- EZR: located in, HDA (part of colostrum) PMID:16502470
- F10: is active in, IBA | located in, NAS PMID:14718574; TAS PMID:3011603; TAS; IEA
- F11: is active in, IBA | located in, IDA PMID:89876; NAS PMID:9593722; TAS; IEA
- F12: is active in, IBA | located in, IDA PMID:6793628; TAS; IEA
- F13A1: located in, TAS PMID:2877457; EXP PMID:4405643; TAS; IEA
- F13B: located in, NAS PMID:14718574; EXP PMID:26247044; EXP PMID:4405643; TAS; 1 more
- F2: located in, HDA (part of colostrum) PMID:16502470; IDA PMID:20421939; IDA PMID:9639571; TAS; 1 more
- F3 (coagulation factor III, tissue factor): located in, EXP PMID:12652293; IDA PMID:19065458; IEA
- F5: is active in, IBA | located in, NAS PMID:14718574; TAS; IEA
- F7: is active in, IBA | located in, TAS PMID:3037537; EXP PMID:36951360; TAS; IEA
- F8: is active in, IBA | located in, NAS PMID:14718574; TAS; IEA
- F9: is active in, IBA | located in, NAS PMID:14718574; EXP PMID:19846852; IDA PMID:2592373; EXP PMID:3857619; 5 more
- FABP3: located in, HDA (part of colostrum) PMID:16502470; IDA (part of blood plasma) PMID:23141496; IEA
- FAM174C: is active in, IBA | located in, IDA PMID:16847563
- FAM184A: located in, HDA (part of secretion of lacrimal gland) PMID:22664934
- FAM20A: is active in, IBA | located in, IDA PMID:22582013; ISS; IEA
- FAM20C: is active in, IBA | located in, IDA PMID:22582013; EXP PMID:26091039; IDA PMID:34349020; IEA
- FAM237A: located in, IDA PMID:32713278; IEA
- FAM3B: is active in, IBA | located in, NAS PMID:12160727; IEA
- FAM3C: is active in, IBA | located in, NAS PMID:12160727; TAS; IEA
- FAM3D: is active in, IBA | located in, NAS PMID:12160727; IEA
- FAP: located in, EXP PMID:14751930; EXP PMID:16223769; IDA PMID:17317851; EXP PMID:24371721; 1 more
- FASLG: is active in, IDA PMID:9228058; IBA | located in, IDA PMID:18835034; TAS; IEA
- FAU: located in, IDA (part of colonic mucosa) PMID:12860195
- FBLN1: located in, NAS PMID:14718574; HDA (part of ascending aorta) PMID:20551380; IDA (part of fibroblast of gingiva) PMID:2269669; HDA (part of saphenous vein) PMID:27068509; 2 more
- FBLN2: located in, HDA (part of saphenous vein) PMID:27068509; TAS; IEA
- FBLN5: located in, EXP PMID:16652333; EXP PMID:17035250; HDA (part of ascending aorta) PMID:20551380; EXP PMID:20599547; 3 more
- FBN1: located in, IDA PMID:11461921; HDA (part of ascending aorta) PMID:20551380; EXP PMID:24982166; HDA (part of saphenous vein) PMID:27068509; 6 more
- FBN2 (fibrillin 2): is active in, IDA PMID:32329225 | located in, EXP PMID:32329225; TAS; IEA
- FBXO45: located in, EXP PMID:32341084; IEA
- FCER2: located in, EXP PMID:37453717; IEA
- FCGR3A: located in, IDA PMID:24337742; EXP PMID:25816339; EXP PMID:29967280; IEA
- FCMR: located in, EXP PMID:21908424; IEA
- FCN1: located in, EXP PMID:20400674; EXP PMID:21037097; TAS; IEA
- FCN2: located in, EXP PMID:7498469; EXP PMID:8576206; TAS; IEA
- FCN3 (ficolin 3): located in, NAS PMID:14718574; EXP PMID:9694814; TAS; IEA
- FGA: located in, NAS PMID:14718574; EXP PMID:19296670; IDA PMID:6777381; EXP PMID:9628725; 2 more
- FGB: located in, EXP PMID:10074346; NAS PMID:14718574; HDA (part of colostrum) PMID:16502470; EXP PMID:19296670; 5 more
- FGF1: is active in, IBA | located in, IDA PMID:12746488; IDA PMID:18400376; TAS; IEA
- FGF10: is active in, IBA | located in, IDA PMID:16597614; TAS; IEA
- FGF12: located in, TAS PMID:10049777
- FGF16 (fibroblast growth factor 16): is active in, IBA | located in, TAS PMID:9473496; TAS; ISS; IEA
- FGF17: is active in, IBA | located in, NAS PMID:12975309; TAS PMID:9514906; TAS; IEA
- FGF18: is active in, IBA | located in, TAS PMID:9742123; TAS; IEA
- FGF2: is active in, IBA | located in, TAS PMID:10490103; EXP PMID:20230531; IDA PMID:2161540; TAS PMID:2435575; 2 more
- FGF20: is active in, IBA | located in, TAS PMID:10913340; TAS; IEA
- FGF21: is active in, IBA | located in, TAS PMID:10858549; IEA; ISS
- FGF22 (fibroblast growth factor 22): located in, NAS PMID:11342227; TAS; IEA
- FGF23: is active in, IBA | located in, IDA PMID:16638743; TAS; IEA
- FGF3 (fibroblast growth factor 3): is active in, IBA | located in, TAS PMID:2470007; TAS; IEA
- FGF4: is active in, IBA | located in, TAS PMID:2959959; TAS; IEA
- FGF5: is active in, IBA | located in, TAS PMID:9786939; TAS; IEA
- FGF6: is active in, IBA | located in, TAS PMID:2649847; TAS; IEA
- FGF8: is active in, IBA | located in, IDA PMID:8891346; TAS; IEA
- FGF9: is active in, IBA | located in, IDA PMID:8321227; TAS PMID:8321227; TAS; IEA
- FGFBP1 (fibroblast growth factor binding protein 1): located in, TAS PMID:1885605; TAS; IEA
- FGFBP3: located in, IDA PMID:18669637; IEA
- FGFR1: located in, NAS PMID:1652059
- FGG: located in, EXP PMID:10074346; HDA (part of colostrum) PMID:16502470; EXP PMID:19296670; IDA PMID:6777381; 3 more
- FGL1: located in, EXP PMID:11470158; IDA PMID:30580966; IEA
- FJX1: located in, TAS PMID:10072791; IEA
- FKBPL: located in, IDA PMID:25767277; IDA (part of endothelial cell) PMID:25767277
- FKRP: located in, IDA PMID:19900540; IEA
- FKTN: located in, TAS PMID:9690476
- FLT1: located in, TAS PMID:8248162; IEA
- FMOD: is active in, IBA | located in, HDA (part of ascending aorta) PMID:20551380; HDA (part of saphenous vein) PMID:27068509; TAS
- FN1: located in, NAS PMID:14718574; IDA PMID:15292204; HDA (part of ascending aorta) PMID:20551380; HDA (part of saphenous vein) PMID:27068509; 3 more
- FNDC5: is active in, IBA | located in, EXP PMID:22237023; ISS; IEA
- FREM3: located in, HDA (part of secretion of lacrimal gland) PMID:22664934
- FRMD4B: located in, HDA (part of secretion of lacrimal gland) PMID:23580065
- FRMD7: located in, HDA (part of secretion of lacrimal gland) PMID:22664934
- FRZB: is active in, IBA | located in, HDA (part of ascending aorta) PMID:20551380; ISS (part of heart left ventricle); IEA
- FSHB: is active in, TAS PMID:27889227; IBA | located in, NAS PMID:14718574; IDA PMID:24692546; IDA PMID:2494176; TAS; 1 more
- FST: is active in, IBA | located in, EXP PMID:11279126; TAS; IEA
- FSTL1: is active in, IBA | located in, HDA (part of colostrum) PMID:16502470; TAS PMID:9786430; TAS; IEA
- FSTL3 (follistatin like 3): is active in, IBA | located in, IDA PMID:16150905; TAS; IEA
- FUCA2: located in, IDA PMID:19666478; TAS; IEA
- FUT6: is active in, IBA | located in, IDA PMID:9451035; IEA
- GAL: is active in, IBA | located in, EXP PMID:1370155; EXP PMID:1722333; IDA (part of blood plasma) PMID:9402244; TAS; 1 more
- GALNT2: located in, EXP PMID:37453717; IEA
- GAS6: is active in, IBA | located in, IDA (part of retinal pigment epithelial cell) PMID:18395422; IDA (part of osteoblast) PMID:19922767; IDA PMID:20088931; IDA PMID:8336730; 2 more
- GAST: is active in, IDA PMID:31794424; IBA | located in, TAS; IEA
- GBP1: located in, EXP PMID:16936281; IEA
- GC: located in, NAS PMID:14718574; HDA (part of colostrum) PMID:16502470; EXP PMID:2423133; TAS; 1 more
- GCG: is active in, IDA PMID:12662162; IDA PMID:22037645; IBA | located in, EXP PMID:22037645; EXP PMID:40446798; TAS; IEA; 1 more
- GDF15: is active in, IDA PMID:31875646; IDA PMID:32694673; IDA PMID:38092039; IBA | located in, IDA PMID:25893289; IDA PMID:28572090; IDA PMID:29046435; TAS PMID:9326641; 1 more
- GDF2: is active in, IDA PMID:18309101; IBA | located in, EXP PMID:21710321; EXP PMID:25237187; TAS; IEA
- GDF3: is active in, IBA | located in, EXP PMID:19864492; EXP PMID:21805089; IEA
- GDF6: is active in, IBA | located in, EXP PMID:23307924; IEA
- GDNF: is active in, IBA | located in, EXP PMID:21994944; IDA PMID:9811930; TAS; IEA
- GFRA4: located in, EXP PMID:11116144; IEA
- GGH: located in, IDA (part of sputum) PMID:25645918; TAS; IEA
- GGT1: located in, HDA (part of colostrum) PMID:16502470
- GH1: is active in, IBA | located in, IDA PMID:11549663; EXP PMID:5279046; EXP PMID:5810834; TAS; 1 more
- GHR: located in, IMP PMID:2825030; IDA PMID:8137822; IDA PMID:9360546; TAS; 1 more
- GHRH: is active in, IBA | located in, NAS PMID:11773624; TAS; IEA; ISS
- GHRL: is active in, IBA | located in, IDA PMID:15039149; IDA PMID:15531532; IDA PMID:17392603; TAS; 1 more
- GKN1: is active in, IBA | located in, IDA PMID:15221938; IEA
- GLA: located in, IMP PMID:1332979; IDA PMID:3029062; TAS; IEA
- GLE1: located in, HDA (part of secretion of lacrimal gland) PMID:22664934
- GNB2: located in, HDA (part of colostrum) PMID:16502470
- GNL1: located in, NAS PMID:8180467
- GNL3: located in, HDA (part of secretion of lacrimal gland) PMID:22664934
- GNLY: located in, TAS PMID:2212946; TAS; IEA
- GOLM1: located in, HDA (part of colostrum) PMID:16502470
- GP2: is active in, IBA | located in, EXP PMID:10760606; TAS; IEA
- GPC1: is active in, IBA | located in, TAS PMID:2148568; HDA (part of saphenous vein) PMID:27068509; IEA
- GPHA2: is active in, IBA | located in, IDA PMID:12089349; TAS; IEA
- GPHB5: is active in, IBA | located in, TAS PMID:12045258; TAS; IEA
- GPI: located in, EXP PMID:11437381; TAS; IEA
- GPLD1: is active in, IBA | located in, IDA PMID:15907827; IDA PMID:17720976; IDA PMID:17761367; IDA PMID:2760042; 2 more
- GPR15LG: located in, IDA PMID:25351403; IDA PMID:25585381; IEA
- GPRC5B: located in, HDA (part of colostrum) PMID:16502470
- GPX3: is active in, IBA | located in, IDA PMID:1897960; TAS; IEA
- GREM1: is active in, IBA | located in, NAS PMID:9660951; IEA
- GRN: is active in, IBA | located in, IDA PMID:20479936; IDA PMID:21092856; IDA PMID:26370502; TAS; 1 more
- GRP: is active in, IBA | located in, IDA PMID:3211139; IDA PMID:8756537; TAS; IEA
- GSN: is active in, IBA | located in, IDA PMID:14596804; NAS PMID:14718574; IDA (part of blood plasma; part of endomysium) PMID:19549824; IDA (part of hepatocyte) PMID:22952982; 4 more
- GSTP1: located in, HDA (part of secretion of lacrimal gland) PMID:22664934; HDA (part of secretion of lacrimal gland) PMID:23580065; TAS
- GUCA2A: located in, NAS PMID:8095028; TAS; IEA
- GUSB: is active in, IBA | located in, IDA (part of sputum) PMID:25645918; TAS; IEA
- GZMA: is active in, IBA | located in, EXP PMID:3257574; IEA
- GZMB: is active in, IBA | located in, EXP PMID:20038786; EXP PMID:8258716; IEA
- GZMK: is active in, IDA PMID:39914456; IBA | located in, EXP PMID:3262682; IEA
- GZMM: is active in, IBA | located in, EXP PMID:8245461; IEA
- H2BC10: is active in, IBA | located in, IDA (part of colonic mucosa) PMID:12860195
- H2BC11: is active in, IBA | located in, IDA (part of fetal membrane) PMID:11859126; IDA (part of colonic mucosa) PMID:12860195
- H2BC12: is active in, IBA | located in, IDA (part of colonic mucosa) PMID:12860195
- H2BC12L: is active in, IBA | located in, IDA (part of colonic mucosa) PMID:12860195
- H2BC21: is active in, IBA | located in, IDA (part of colonic mucosa) PMID:12860195
- HABP2: is active in, IBA | located in, NAS PMID:14718574; TAS PMID:8827452; IEA
- HAMP: is active in, IDA PMID:37277838; IBA | located in, NAS PMID:11034317; IDA PMID:11113131; IDA PMID:15514116; IEA
- HAPLN3: located in, HDA (part of colostrum) PMID:16502470
- HBA1: located in, IDA PMID:21805676; TAS
- HBB: located in, IDA PMID:21805676; TAS
- HBEGF (heparin binding EGF like growth factor): is active in, IDA PMID:8702723; IBA | located in, IDA PMID:12743035; TAS PMID:15389565; IDA PMID:8702723; TAS; 2 more
- HCRT: is active in, IC PMID:9742163; TAS PMID:9742163 | located in, TAS
- HDGF (heparin binding growth factor): located in, HDA (part of ascending aorta) PMID:20551380; HDA (part of saphenous vein) PMID:27068509; HDA (part of atrium auricular region; part of myocardium of atrium) PMID:27559042; IDA PMID:27926477; 2 more
- HDGFL3: located in, HDA (part of saphenous vein) PMID:27068509
- HEXA (hexosaminidase subunit alpha): is active in, IBA | located in, IDA PMID:33966596
- HFE: is active in, IBA | located in, IDA (part of blood serum) PMID:21173098
- HGFAC: is active in, IBA | located in, NAS PMID:14718574; TAS PMID:7683665; EXP PMID:8226803; IEA
- HHIPL1: is active in, IEA | located in, IEA
- HILPDA: is active in, IBA | located in, IDA PMID:15930302; IEA
- HJV (hemojuvelin BMP co-receptor): located in, IDA PMID:17938254; IDA PMID:25156943; IEA
- HLA-C: is active in, IDA PMID:12486241; IBA
- HLA-DRB1: located in, HDA (part of colostrum) PMID:16502470
- HLA-E (major histocompatibility complex, class I, E): is active in, IBA | located in, EXP PMID:17179229; IEA
- HLA-G: is active in, IBA | located in, EXP PMID:11137219; EXP PMID:23737137; EXP PMID:7558941; EXP PMID:7584149; 2 more
- HMGB1: is active in, IDA PMID:25595774 | located in, EXP PMID:12231511; EXP PMID:14532127; EXP PMID:15944249; EXP PMID:19811284; 6 more
- HMGB2: located in, IDA PMID:19811285; EXP PMID:23877675; IEA
- HMGN2 (high mobility group nucleosomal binding domain 2): located in, IDA PMID:16204630
- HMOX1: located in, TAS PMID:18307065
- HNRNPC: located in, HDA (part of saphenous vein) PMID:27068509
- HP (haptoglobin): is active in, IBA | located in, NAS PMID:14718574; HDA (part of colostrum) PMID:16502470; IDA PMID:19433579; IDA PMID:21805676; 4 more
- HPSE: is active in, IEA | located in, IMP PMID:12773484; TAS; IEA
- HPX: is active in, IBA | located in, NAS PMID:14718574; HDA (part of colostrum) PMID:16502470; IDA PMID:19433579; TAS PMID:3855550; 2 more

Identifier: GO:0005576
Synonyms: extracellular
Parent terms: is a cellular anatomical structure
Child terms with annotated genes: external encapsulating structure (575); hyaluranon cable (2); synaptic cleft (29); extracellular organelle (2280); mucus layer (6); blood microparticle (146); perivitelline space (1); perisynaptic space (1); extracellular protein-containing complex (153)
